Set: fatty acid catabolic process (GO:0009062)
Species: Drosophila melanogaster
Database: FlyEnrichr library GO Biological Process 2018
Set type: genes annotated to a Gene Ontology biological process

Genes (37):
Acadvl, Acat1, Acat2, ACOX1, Acox3, Acox57D-d, Acox57D-p, Amacr, CG17544, CG3699, CG4586, CG4592, CG4594, CG4598, CG4860, CG8778, CG9577, CPT2, CRAT, CROT, Egm, Etf-QO, Hacl, Hibch, HIPP1,
Hydr1, Hydr2, Lpin, Mcad, Mtpalpha, Mtpbeta, Pex10, Pex16, Phyhd1, Seipin, SERCA, yip2
